# bone marrow

Organism: Sus scrofa
Source: TISSUES (Jensen lab), knowledge channel; confidence from 1 to 5
Aspect: BrendaTissueOBO

The soft, fatty, vascular tissue that fills most bone cavities and is the source of red blood cells and many white blood cells.

Genes annotated directly: confidence 4, UniProtKB-RC (7):
- CSTA (cystatin A)
- GNLY (granulysin)
- LOC110255221
- NPG1 (protegrin 1)
- PMAP-36 (antibacterial peptide)
- SPI1 (Spi-1 proto-oncogene)
- TREM1 (triggering receptor expressed on myeloid cells 1)

Further genes annotated to more specific terms (2):
- THPO (thrombopoietin)
- A1BG (alpha-1-B glycoprotein)

Identifier: BTO:0000141
Parent terms: part of skeletal system
Child terms with annotated genes: plasma cell (2); bone marrow cell (2)
